Organism: Homo sapiens
Source: Enrichr library ARCHS4 Kinases Coexp
Set type: genes whose expression correlates most with the named gene across public RNA-seq samples
Resource: http://amp.pharm.mssm.edu/archs4

Genes (299):
PACS1, MYO9B, CIC, ADAM8, WDTC1, VSIR, UBALD2, TMEM259, FAM53B, EFHD2, CCND3, DGKQ, NFAM1, ATG16L2, CYTH4, PREX1, UNC13D, ARHGAP45, GNAI2, DENND4B, ARRB2, IMPDH1, CSK, NCF1, JAML,
RNF44, ITGAL, TCIRG1, PIK3CD, PITPNM1, NCF1C, TLE5, CARD11, FLOT2, S1PR4, GPSM3, INPP5D, AKAP17A, JAK3, NBEAL2, THEMIS2, TXNIP, CARMIL2, RGS19, DOCK8, GRK6, ANKRD13D, TEPSIN, FBRS, STXBP2,
SHKBP1, CD37, RPS6KA1, MBD6, RGS14, CSNK1G2, RIN3, LCP1, SYK, SPI1, CLCN7, REXO1, PRMT2IP, HLA-A, FERMT3, NOD2, ZNF276, ADGRE5, PBXIP1, UPF1, SECTM1, PARP10, DOK3, ARHGAP30, LGALS9,
SF1, SBNO2, XPO6, PTK2B, DENND1C, SH3BP2, DEF6, LSP1, LRCH4, MMP25, TFEB, ADCY7, HK3, LRP10, ANAPC2, WDR81, BTN3A1, WIPF1, MLLT6, KLF2, CXCR1, SLC12A9, SIPA1, CXCR2, NUP210,
NOP53, CTD-2207O23.3, DBNL, MEF2D, PPM1M, YPEL3, ADGRG3, ICAM3, CTB-133G6.1, GSDMD, RNPEPL1, STK40, HCLS1, MICAL1, RASSF2, RARA, CLASRP, PARVG, ZAP70, SELPLG, TGFB1, AC018755.18, CTDSP1, TMC6, SIRPB2,
AC093162.5, LRRC25, NADK, TMC8, AKNA, ZNF316, PBX2, KDM2A, ARAP1, LENG8, RELT, ANXA11, DENND3, IL6R, DPEP2, MBOAT7, PPP1R12C, CCDC88B, TRAPPC10, WAS, LILRB3, HCK, EVI2B, CYBC1, FAM78A,
PRKCD, ZNF865, ARHGEF2, KLF13, TYK2, MYO15B, SNRNP70, FGR, TNFRSF10C, FCN1, C11orf21, MYO1F, FAM193B, HLA-E, MYO1G, FES, SAP25, CEACAM3, NRROS, DOCK2, TBC1D10C, ATP2A3, EML3, HDAC10, NCF2,
APBB1IP, RASGRP2, NLRC5, RAB43, UBA7, MED25, FLI1, LFNG, LILRA1, RASGRP4, SUN2, SH3BP1, HLA-C, CTSS, MAP3K3, ABTB1, COTL1, DNM2, PPP1R9B, ZDHHC18, MSN, CFP, OSCAR, SASH3, PTPN6,
VAV1, MARK2, TNK2, TNFRSF1B, STAT5B, DCAF15, AP5B1, VASP, ZBTB7B, NCKAP1L, GRB2, USF2, TRABD, IL17RA, ABCA7, LIMD2, SMAP2, PIK3R5, STK10, MCL1, RNF166, PGGHG, PLCB2, CORO7, ATXN7L3,
ARHGEF1, ITGAX, C19orf38, TNFRSF14, ALOX5, GMIP, R3HDM4, KCNAB2, RASAL3, EHBP1L1, SEMA4D, STAT6, RIPOR2, NCF1B, CYBA, RAC2, FGD3, FRAT1, CDC42SE1, HRH2, OGFR, PSD4, PPP1R18, CYTH1, GAK,
PPP6R1, MYD88, MPEG1, ARHGEF18, GNB2, TRAPPC14, RAPGEF1, ZYX, MOB3A, TYMP, ARHGAP27, KDM6B, PSTPIP1, SIGLEC5, ADGRE3, AMPD2, ENGASE, LAPTM5, CSF2RB, LYN, RCSD1, MAP3K11, RASSF5, PKN1, PRKD2,
FMNL1, ARHGAP25, FAM157A, TTC7A, TSC22D4, DGKZ, TAP2, NLRP1, SEPTIN9, GIMAP8, PNPLA6, ARHGAP9, ACAP1, TEP1, IKZF1, MAN2B1, NCF4, RPS6KA4, FPR1, HLA-B, ITGB2, ABHD17A, CORO1A, CD300LB

Set: GRK2 human kinase ARCHS4 coexpression
